Organism: Homo sapiens
Source: Enrichr library DisGeNET
Set type: genes associated with a disease
Resource: https://www.disgenet.org

Genes (10):
- ARTN (artemin)
- CD14 (CD14 molecule)
- IL1B (interleukin 1 beta)
- IL2 (interleukin 2)
- IL6 (interleukin 6)
- MUC7 (mucin 7, secreted)
- SLC6A4 (solute carrier family 6 member 4)
- TLR2 (toll like receptor 2)
- TNF (tumor necrosis factor)
- TRPV1 (transient receptor potential cation channel subfamily V member 1)

Set: Burning Mouth Syndrome
